Organism: Mus musculus
Source: Mouse Genome Informatics, Mammalian Phenotype annotations of single-gene genotypes

Genes whose perturbation gives this phenotype (7):
- Fkbp8 (FK506 binding protein 8): Fkbp8<Gt(OST287985)Lex>/Fkbp8<Gt(OST287985)Lex> PMID:18003640
- Msgn1 (mesogenin 1): Msgn1<tm1Wb>/Msgn1<tm1Wb> PMID:11124811
- Mycn (Mycn proto-oncogene, bHLH transcription factor): Mycn<tm1Par>/Mycn<tm1Par> PMID:1459449
- Pax3 (paired box 3): Pax3<Sp-d>/Pax3<Sp-d> PMID:2763211
- Slk (STE20-like kinase): Slk<Gt(BC0415)Wtsi>/Slk<Gt(BC0415)Wtsi> PMID:24868594
- Tcof1 (treacle ribosome biogenesis factor 1): Tcof1<tm1Mjd>/Tcof1<+> PMID:10888597
- Uncx (UNC homeobox): Uncx<tm1Pgr>/Uncx<tm1Pgr> PMID:10804168

Phenotype: disorganized dorsal root ganglion
loss of segmentation pattern of dorsal root ganglia or loss of regular spacing between the ganglia
Identifier: MP:0000962
Synonyms: disorganised dorsal root ganglia; disorganized DRG; disorganized spinal ganglia
Parent terms: is a abnormal dorsal root ganglion morphology
